Organism: Homo sapiens
Source: ChEA3 tissue library, pancreas
Content: genes co-expressed with the factor in samples of this tissue

Co-expressed genes (300):
ITGAV, PGM2L1, CDH6, DPYSL3, CEMIP2, CCND2, CDKN2B, PROM1, GASK1B, ARL5B, LRIG3, CNTN6, GJA1, STK38L, FBN2, NUAK1, ADAMTS9, ENAH, SCN9A, NTS, TMEM144, FZD5, DSC2, ADGRF2P, MDM2,
ZNF560, CDH2, ENC1, HMGB1P38, SPTBN1, RELN, LYPD1, LRRN4, SPRING1, PXDN, GDF6, GUCY1A2, LAMB1, OTX2, AC012078.2, PCDHB5, SYTL5, CER1, RPS3AP42, DIPK2A, CASK, SLC2A3, ATP2B1, CCDC141, JAG1,
COL25A1, CYMP, FLRT2, PABPC4L, FAT3, DCBLD1, OR5E1P, RP11-415I12.2, SOX4, FLRT3, TP53INP1, GPR161, MANBA, KIF26B, ADAM19, KDM6A, PRICKLE1, USP53, PCDHA10, CHSY3, LAMA1, ARHGAP42, TBX20, APAF1, PCDHGA11,
PCDH10, BMP2, NUDT4, MMP16, NPFFR2, GDF7, PBRM1, KDM5B, VCAN, PPP3CA, ANOS1, PCDHB2, FN1, RAPGEF2, CLDN6, ENTPD7, CYP2C56P, PGAM1P9, COL4A6, FNBP1L, SERPINH1, SELENOP, GRIP1, TRBV30, NDUFB11P1,
NRK, PRSS35, PROX1, ADGRL3, MICOS10P4, FRMD6, PAWR, RP11-643A5.1, RP11-524C21.1, MICAL2, LTBP1, AL121578.5, SH3PXD2B, IGF2BP1, LAMC1, DPY19L3, ZNF561, NPPB, ZNF532, GTF2IP4, OR5P2, DACT1, TLE1, FRAS1, TRIM24,
TPM1, ADGRF4, RHOU, FREM2, ADGRL2, PTPRG, GLDC, COL4A2, DNAJC22, N4BP2, TMEM47, UNC93A, OR5P3, VEZT, PCDHGB4, DCAF12L2, LIN28A, PLEKHA8, CSRP2, KEL, FARP1, RIC1, MPDZ, MAGED4B, SNCAIP,
LRRN1, DCTN5, OR5P1P, ASCC3, MYL3, MYH4, ZNF608, UNC13C, TUBB3, GPC6, AFDN, ROBO1, NMRK2, TNFRSF19, SLC7A7, TTN, MYL7, MAGI1, MAGED2, RNF19BPX, SMARCAD1, SLIT3, RAD1P2, ADD3, APELA,
ZSCAN23, SCUBE3, PTPRD, TCF12, DNMT3A, CCNJ, RNF19BPY, FNDC3B, F11R, ELAPOR2, CBLN2, ZNF260, C5, ZFP42, AC104131.1, ZNF286A, BMF, PHACTR2, PRSS23, MAP2K4, CTD-2005D20.1, P3H1, EXOC6B, ITGB8, SPTAN1,
FGD6, CSH1, TMTC3, PROKR1, CALD1, CGN, CCDC8, ZNF528, FSTL1, UBE2V1P3, PWWP3B, MYOZ2, PTPN21, CTTNBP2NL, LRP2, ZMYM2, IPO5P1, COL4A1, CRLS1, SGO1P1, CTNNB1, UBTD2, LRRC1, PAPPA, TLCD4,
RND1, TNC, TGFBR1, NES, KCTD16, RAB11FIP4, AGPAT4, F2RL1, ACTC1, EPHA6, LAPTM4B, ZBTB34, JADE1, IRGQ, GATA6, LRP6, TMCC1, CGA, SSXP10, ZSCAN29, PLSCR5, CXADR, NAALAD2, MMP14, CD276,
ADGRA3, TRIM71, TAGLN, CNN3, AMOT, PAPSS1, HNF4A, TBL1XR1, DSG2, CST5, DSP, ADAMTS16, CASTOR2, TNFRSF10B, CKAP4, INPP5F, SERINC5, ZNF84, SH3D19, IREB2, NLGN4X, COL4A5, SOWAHB, CSNK1G1, AC243790.1,
CNTNAP2, HAO2, TET1, C3orf36, KCNS3, KCNH5, LIN28B, SP8, GXYLT1, MEPE, ARID3A, ALPK3, MALT1, PLD1, DCAF12L1, OCLN, ZNF48, BNIP3P9, IGSF3, RBMS1, ZNF518B, EPHB6, WEE1, VIL1, SCYL2

Transcription factor: SKIL (SKI like proto-oncogene)
